Thiamine metabolism
Mus musculus, miEAA, KEGG mature

microRNAs (6):
- mmu-miR-30a-5p
- mmu-miR-122-5p
- mmu-miR-9-5p
- mmu-miR-181b-5p
- mmu-miR-7b-5p
- mmu-miR-15a-5p
